Organism: Homo sapiens
Source: Rat Genome Database disease ontology annotations
Evidence codes: IAGP association of genotype and phenotype; ISS sequence or structural similarity

Genes annotated directly (1):
- STING1 (stimulator of interferon response cGAMP interactor 1): IAGP from ClinVar; IAGP from OMIM; IAGP from ClinVar PMID:16199547; 8 more

Disease: STING-associated vasculopathy with onset in infancy
An autoimmune disease of the cardiovascular system characterized by onset in infancy of autoinflammatory vasculopathy causing severe skin lesions, particularly affecting the face, ears, nose, and digits, and resulting in ulceration, eschar formation, necrosis, and, in some cases, amputation that has material basis in heterozygous gain of function mutation in the TMEM173 gene on chromosome 5q31.
Identifier: DOID:0111457
Synonyms: SAVI; STING-associated vasculopathy, infantile-onset
Parent terms: is a autosomal dominant disease; is a autoimmune disease of cardiovascular system; is a vascular disease; is a Hereditary Autoinflammatory Diseases
